# Pcd16 neuroblast

Organism: Drosophila melanogaster
Source: Alliance of Genome Resources curated wild-type expression

Neuroblast 16 of the dorsal central protocerebrum.

Genes expressed here (2):
- so (sine oculis): (embryonic stage 11, in situ reporter) PMID:18089014; (embryonic stage 12, in situ reporter) PMID:18089014
- tll (tailless): (embryonic stage 11, in situ reporter) PMID:12835380; (embryonic stage 10, in situ reporter) PMID:12835380

Identifier: FBbt:00005993
Parent terms: is a dorsal central protocerebral neuroblast
